Organism: Homo sapiens
Source: DGIdb

Targets (4):
- HTR2B (5-hydroxytryptamine receptor 2B): agonist; GuideToPharmacology
- HTR2C (5-hydroxytryptamine receptor 2C): agonist; GuideToPharmacology
- HTR6 (5-hydroxytryptamine receptor 6): agonist; GuideToPharmacology
- HTR7 (5-hydroxytryptamine receptor 7): agonist; GuideToPharmacology

Compound: [3H]LSD
